# cellular response to cholesterol

Organism: Sus scrofa
Source: Gene Ontology annotations
Aspect: biological process
Evidence codes: IEA electronic annotation; ISS sequence or structural similarity

Any process that results in a change in state or activity of a cell (in terms of movement, secretion, enzyme production, gene expression, etc.) as a result of a cholesterol stimulus.

Genes annotated directly (2):
- MLC1 (modulator of VRAC current 1): involved in, ISS
- CYP7A1 (cytochrome P450 family 7 subfamily A member 1): involved in, ISS

Genes annotated directly: involved in, IEA (6):
- CES1 (carboxylesterase 1)
- GPLD1 (glycosylphosphatidylinositol specific phospholipase D1)
- GPR155 (G protein-coupled receptor 155)
- LRP6 (LDL receptor related protein 6)
- OSBPL7 (oxysterol binding protein like 7)
- SMO (smoothened, frizzled class receptor)

Identifier: GO:0071397
Parent terms: is a cellular response to sterol; is a response to cholesterol; is a cellular response to alcohol
